Relations of Homo sapiens SNORA79 in curated interaction databases, through Pathway Commons

SNORA79 interacts with SIRT7 (BioGRID) [PMID 26867678].